Organism: Homo sapiens
Source: miEAA, GO Annotations indirect mature

microRNAs (163):
hsa-miR-3119, hsa-miR-197-3p, hsa-miR-4529-3p, hsa-miR-1269a, hsa-miR-3156-3p, hsa-miR-6878-3p, hsa-miR-4722-3p, hsa-miR-371b-5p, hsa-miR-511-5p, hsa-miR-627-3p, hsa-let-7e-5p, hsa-miR-372-5p, hsa-miR-1297, hsa-miR-6830-3p, hsa-miR-718, hsa-miR-378a-5p, hsa-miR-942-5p, hsa-miR-6777-3p, hsa-miR-3074-5p, hsa-miR-9-5p, hsa-miR-4324, hsa-miR-4716-5p, hsa-miR-7152-5p, hsa-miR-2117, hsa-miR-7111-3p,
hsa-miR-3934-5p, hsa-miR-764, hsa-miR-6890-3p, hsa-miR-3140-5p, hsa-miR-6727-3p, hsa-miR-4284, hsa-miR-26b-3p, hsa-let-7i-5p, hsa-miR-4308, hsa-let-7g-5p, hsa-miR-4768-5p, hsa-miR-3202, hsa-miR-616-5p, hsa-miR-4533, hsa-miR-4273, hsa-miR-1976, hsa-miR-26b-5p, hsa-miR-330-5p, hsa-miR-4301, hsa-miR-4428, hsa-miR-3187-3p, hsa-miR-6791-5p, hsa-miR-516a-5p, hsa-miR-337-3p, hsa-miR-6758-3p,
hsa-miR-371a-5p, hsa-miR-6790-3p, hsa-miR-4755-3p, hsa-miR-3173-3p, hsa-miR-103a-2-5p, hsa-miR-4427, hsa-miR-1304-3p, hsa-miR-4292, hsa-miR-383-3p, hsa-miR-1228-3p, hsa-miR-4500, hsa-miR-6821-3p, hsa-miR-548s, hsa-miR-502-5p, hsa-miR-24-3p, hsa-miR-486-5p, hsa-miR-4659b-3p, hsa-miR-4772-3p, hsa-miR-6778-3p, hsa-miR-6769b-3p, hsa-miR-4781-3p, hsa-miR-3160-3p, hsa-miR-8058, hsa-miR-3192-3p, hsa-miR-483-3p,
hsa-miR-1269b, hsa-miR-1306-5p, hsa-let-7f-5p, hsa-miR-4804-3p, hsa-miR-551b-5p, hsa-miR-6875-3p, hsa-miR-6817-3p, hsa-miR-6881-3p, hsa-miR-4723-3p, hsa-miR-6515-3p, hsa-miR-7156-5p, hsa-miR-4502, hsa-miR-5009-5p, hsa-miR-629-3p, hsa-miR-2277-3p, hsa-miR-1248, hsa-miR-6749-3p, hsa-miR-3127-3p, hsa-miR-588, hsa-miR-6891-5p, hsa-miR-558, hsa-let-7d-5p, hsa-miR-4465, hsa-miR-4458, hsa-miR-98-5p,
hsa-miR-7113-3p, hsa-miR-5693, hsa-miR-1238-5p, hsa-miR-498-5p, hsa-miR-4745-5p, hsa-miR-4687-3p, hsa-miR-7162-3p, hsa-miR-1260a, hsa-miR-1200, hsa-let-7c-5p, hsa-miR-4487, hsa-miR-4435, hsa-miR-373-5p, hsa-miR-3927-5p, hsa-miR-6823-5p, hsa-miR-4778-3p, hsa-miR-6744-3p, hsa-miR-7110-3p, hsa-miR-132-3p, hsa-let-7b-5p, hsa-miR-6833-3p, hsa-miR-1260b, hsa-miR-4786-5p, hsa-miR-514a-5p, hsa-miR-4293,
hsa-miR-4757-5p, hsa-miR-1236-3p, hsa-miR-3912-3p, hsa-miR-4701-5p, hsa-miR-335-5p, hsa-miR-326, hsa-miR-125a-3p, hsa-miR-4279, hsa-miR-7977, hsa-miR-202-3p, hsa-miR-4762-3p, hsa-miR-3183, hsa-miR-6079, hsa-miR-6780a-3p, hsa-miR-7850-5p, hsa-miR-6849-3p, hsa-miR-6792-3p, hsa-miR-572, hsa-miR-4659a-3p, hsa-miR-1224-3p, hsa-miR-4691-5p, hsa-miR-4481, hsa-miR-5088-3p, hsa-let-7a-5p, hsa-miR-202-5p,
hsa-miR-532-3p, hsa-miR-342-3p, hsa-miR-640, hsa-miR-6756-3p, hsa-miR-4758-5p, hsa-miR-6747-3p, hsa-miR-4520-2-3p, hsa-miR-26a-5p, hsa-miR-188-3p, hsa-miR-548m, hsa-miR-382-3p, hsa-miR-544b, hsa-miR-6873-3p

microRNA set: complement receptor activity (GO:0004875)
